Set: plastid part
Species: Homo sapiens
Database: Harmonizome dataset COMPARTMENTS Text-mining Protein Localization Evidence Scores
Description: Any constituent part of a plastid, a member of a family of organelles found in the cytoplasm of plants and some protists, which are membrane-bounded and contain DNA. Plant plastids develop from a common type, the proplastid. (Gene Ontology, GO_0044435)
Set type: cellular component
Association: protein-cellular component associations from automated text-mining of biomedical literature
Measurement: association by text-mining

Genes (528):
CYP26A1, CNDP2, SPX, DECR1, LDHB, PGM1, MGAM, AMY1A, AMY1B, AMY1C, PEPD, PGM2, BFSP2, ACP1, TXN, LAP3, PGM3, AMY2A, RPL21, PCK2, PCK1, FBP1, MPG, GPI, DNAH8,
YME1L1, ATP5PO, LHPP, EFS, GLO1, POGK, MDH1, VPS11, RPL36, SAMM50, ENPEP, PYGB, PYGL, PYGM, HSPA4, LDHA, PGD, CLPP, MDH2, TGM1, ATP5F1E, RPL22, CRYGD, UGP2, IDH1,
LOXL1, RPS2, MPI, SBDS, HK1, RNASEH2A, HSPD1, GLDC, FKBP2, GPR152, GSR, ENO1, TIMM22, SHMT2, GGPS1, PAPSS1, HNMT, SOD2, TPI1, AK1, OLAH, CMPK1, DPP8, GAPDH, RPS18P12,
RPS18, RPL14, LRBA, SORD, AIP, BRI3, OR1E1, RPS3, NDUFAB1, SCARA3, RPL32, GLUL, HSP90AA1, ITPA, RPS8, PPOX, CLPS, RPS15, FUCA1, IQUB, ABHD16A, FES, G6PD, RPS19, MYBL1,
AK2, PTBP2, ABHD14A, AK3, ADH1A, RPL27, RPS11, PRDX5, TFDP3, GRN, LTB, RPS16, PTX4, OR4Q3, SLC25A1, CARS1, CCR10, GZMK, KLHL27, SPMAP2, CTPS1, GPT2, CAT, IDH2, ESD,
ME1, PGK1, GRIA1, PRTG, ALB, HSPB8, FH, SFTPD, DET1, RNH1, SHMT1, SLC35B2, GRIA4, HAO1, HAO2, UQCRFS1, FDXR, RPL28, PGP, EPM2A, EIF1, NFYC, RPL12, MSX2, SAMHD1,
SLC25A28, IMPACT, PTER, TRMT1, GANC, ISCA2, NLRP4, NADK, TKT, GPT, OR5AC2, TRAPPC4, PXK, SRP54, TWIST1, STK16, PNP, HOXC6, CGA, GRIA3, ATP11A, CACNB4, PDP1, AGA, BDH1,
NVL, NPDC1, DHRS2, ACACB, AJAP1, DHFR, ADK, INPP5J, MATK, CSN1S1, GUSB, SNRPA, FBP2, LRRC25, SRI, PGAP3, SKIC2, ARPP21, PEBP1, OR1J2, KCNB1, GPANK1, CR1, RPS12, DAZAP2,
ACACA, ABO, PRTN3, TPH1, RPS14, GLA, CA1, MTERF1, DRAP1, HEXA, SLC30A2, F13B, GBA2, DGKQ, SND1, PKM, PDC, LPO, FTH1, GOT1L1, TXNDC9, AP1AR, CKB, PPBPP1, CD2,
LATS1, PIGC, HMBS, SART1, UBE2D2, TSPO, DDX21, HES4, ACP3, PLBD2, PLOD1, NFU1, DPP9, CXXC5, PPP1R8, RPIA, HTRA1, NOC2L, UMPS, RIPK4, GANAB, PDCL3, PNPT1, FTL, AFM,
RPL5, FBLIM1, DNPH1, CHCHD4, UNK, SCX, ARL2, A4GALT, RHBDL1, RBBP9, SLC27A1, PIF1, NCF4, ATP5PF, DGKA, OVGP1, SIX2, TNNT2, CFAP410, LHB, YJU2B, GFER, CHL1, TIMM17A, SLC26A6,
EN1, RPL19, MSH2, CPLX1, ZNF79, CSAD, DGAT1, SRL, RPL26, RPL8, NMT1, PLA2G1B, GADD45G, TNNI3, DFFA, RPL29, CDSN, ACKR5, ATP5IF1, EGLN2, CRYZ, NBPF10, YY1, PIN1, BLVRB,
NFYB, ZNF346, ATP5F1A, LDHAL6B, NFYA, RPL10AP3, RPL4, PGLS, CHRM2, CSNK2A1, ADAMTS2, CLEC3B, RPL10A, RPL3, RPL7, CAND2, RPS17, ENO3, PAF1, SNRNP40, CPN1, ALDOC, GET3, TYRO3, ALDOB,
OR10A4, RPL11, EXTL3, FBN1, ABCA1, ALDOA, PCSK7, LDHAL6A, TOB1, NDC1, CXCL6, GART, LDHC, MPIG6B, CDIPT, LSS, ACO2, SFTPB, FKBP1A, PPIA, SFTPA1, SLC25A17, SLC26A2, P4HB, FDPS,
TIMM23, TFPI, ACO1, HAGH, PAX9, CALM3, CALM2, CALM1, CA8, PTGDR, PNLIP, COX4I1, ADA, GZMM, CA7, SLBP, HCRTR1, PRKCA, GUK1, FEN1, TNFSF13B, KCNMA1, HBD, GPD2, MIER1,
NOD2, DERL1, LALBA, A2M, FASN, SCN2A, C5AR1, EEF1A1, DDB1, NT5C, SYTL4, ENO2, CBS, CLPB, RAP1B, GRM7, BDKRB2, PFN4, UBE2L3, RNASE1, NPR1, HBB, PFN2, ERVW-1, RICTOR,
TALDO1, PPIG, PFN1, HIP1, CFB, UBE2A, FGF19, OTC, VARS1, SMAD4, TOMM20, MIXL1, SRRM2, RACK1, RPL35, PAH, CTSE, STAB2, TK1, ASCC3, UBE2I, NME3, BACE1, ADO, PAPPA,
B2M, FECH, NME4, POLR2A, SERPINB6, AK6, TES, SUMF2, F11R, SYVN1, RBX1, UBE2N, GBE1, BBOX1, ANG, APP, ATN1, VPS72, DCT, PORCN, PIWIL1, GOT1, HLA-DMA, MGST1, LSM4,
ASS1, IGBP1, GP1BA, COL18A1, CUL2, RPH3A, CTSB, NDST1, CENPV, KIR2DL3, EEF1A1P6, COL2A1, GOT2, PDCL, GPX5, KIR2DL1, GPX4, DDX19B, GPX1, SACS, GPX2, GLUD1, AASDHPPT, H2AJ, H2AC12,
H2AC14, H2AC17, H2AC7, H2AC11, TTR, MACROH2A2, H2AC4, H2AC8, H2AZ2, H2AB1, H2AB2, GPX3, MACROH2A1, SRRM1, LARS1, GIP, GLE1, SDHAF2, EEF2, SOCS2, TMPRSS15, RBSN, BCHE, ALLC, CA2,
ASPH, TTN, ATP12A, ATP4A, ALDH2, GC, RPS21, MMP11, AGPS, NIN, AHSG, SLC25A16, ACP2, CSN2, PYCR2, TREH, SELENOS, TRIM37, PYCR3, INS, DSPP, NOTCH2NLA, GRIA2, NOTCH2, SLC17A5,
TNFRSF14, RAB27A, HPX
